Organism: Homo sapiens
Source: Harmonizome dataset Allen Brain Atlas Adult Human Brain Tissue Gene Expression Profiles
Set type: tissue
Association: gene-tissue associations by differential expression of gene across tissues
Measurement: gene expression by microarray

High expression (1163):
SPNS3, MISP, LRCOL1, CD177, SIPA1L2, PARPBP, ISG15, SLC4A9, TRPC5, EBF3, TMEM143, TLR6, PTAFR, ALDH1A3, EBF1, HAPLN1, DESI1, ZBTB1, KCNJ16, AGMAT, SYN3, SFRP1, TFCP2L1, PTCHD4, FER1L4,
RBMS3, CMYA5, SAMD9, CD6, KIRREL1, PIK3CA, OR6C2, TIRAP, AIRIM, MX1, FABP4, IFIH1, CRACR2A, FAR2P1, LOC154761, SRP14P1, NARS1, MEI1, NAT10, SACM1L, PI4K2A, IFIT1, STAT1, TESMIN, TCIRG1,
CDH3, PPIL3, PAQR5, MXRA5, GPCPD1, LINC00652, MTX3, SLC4A8, TACC3, OSBPL6, GLRA1, PPARG, PREX2, KCNN4, NBPF4, SACS, PLSCR1, COL4A4, SAMHD1, DNAJC21, ZNF185, PLSCR5, TMEM132C, IFI6, HPGD,
PPTC7, PAICS, CFAP46, ARMH4, VCF2, XAF1, THSD7A, CMBL, RABL3, MNMIP1, TDRD5, RTL4, RASSF4, SPMIP5, C1orf174, WEE2-AS1, RASSF8, GAS6, HCP5, PLA2G7, IFIT5, MC5R, RUSC1, ELOVL7, IL15,
LMO2, SRC, SLC25A6, PCP4L1, FRAT2, SNX16, SLC7A8, EPSTI1, LILRB3, TMEM127, ESRRA, CNGA3, SV2A, RFX5, FGR, CSDE1, POFUT4, SARDH, COX5B, LMX1B, ATPAF1, NDUFA1, OR4N2, PHYH, LOC126170,
MX2, RLN2, ATP5PD, TRIM25, GLIS3, LMLN, CD8A, CRMA, GARIN5A, GAS2, TIE1, IFI44, RUBCNL, TRMT10A, DENND4B, TAF4B, GALNTL6, SFXN1, MESP2, FDX1, SLFN5, MAP3K1, CADM2, ITSN1, OR4N3P,
EHD4, LPCAT2, OSR2, APOL2, LSM11, PSMB8, TDH, PCDHGA1, ISCU, MYO15A, CCDC91, LOC727799, UBAP1, ACAT2, SGCZ, HLA-B, GRIK1, CLEC2L, OAS2, NDUFS1, KCTD8, EPB41L1, AP5M1, FGF7P6, SETD7,
FANCI, BTN3A2, FAM216A, CEACAM4, IFI44L, SLC47A1, KCNH6, NCAPG, IFIT3, WDR12, LOC729164, DDX60L, GHITM, CHRDL2, CHST8, LINC00515, GRTP1, CERK, C17orf75, PFDN1, DDX60, GOLGA8J, MADCAM1, TGFBR2, HLA-C,
PDE4D, TNFAIP3, PGBD4, PNPO, GLO1, TAP2, MTREX, EIF2AK3, MSTN, TBC1D4, HLA-F-AS1, ANKRD34B, NDUFS4, C6orf47, OASL, PWAR5, MEIS3P1, DYM, ST8SIA1, TBC1D8, SLC25A19, TMCO4, PARP9, PABPC4L, ACAN,
HAS3, CAMSAP2, TCAF2, SEMA3D, TTC39B, EIF2AK1, INA, PLAT, ST3GAL5, DCPH1, IRX6, COX17, MRPL35, WDPCP, HLA-F, SCN1A, SLC16A6P1, TBC1D30, LUZP1, BST2, GHRL, LOC100129434, CLEC4M, OR2M4, ZNF366,
NFE2L1, DNAJC18, GIMAP7, RINL, IFT27, NABP1, LOC644450, NDUFA2, ABCA9, C8orf34, NKAPL, GRPEL2, CCDC150, TAB3, UBA3, SLC16A6, ATAD1, TMEM97, SLC35B4, DHX34, SCN4B, ULK4P3, USP33, SCML1, AP1M2,
ZNF165, CRYBA2, USF2, OAS3, ELOVL4, DIS3L, KLHL1, MRPS21, NEFM, DNAI3, GSTK1, EIF5A2, DKK1, OR2A9P, RBM20, PRDM5, DENND2D, BEND6, DTX3L, VAMP1, ABCA6, EIF2AK4, SLC35A4, TEKT4P2, DEF6,
SETMAR, SOD2, SERPINB9, SLC3A2, TMPPE, DPY19L1, RSAD2, COL4A3, PDLIM1, CDIPTOSP, TMEM243, CHI3L1, NOTCH3, RAB5B, RNFT2, CASK, FANCF, ANKRD29, MRPL50, MRPS25, SNHG14, CD5, CEP135, SLC25A15, MTMR4,
LGI2, MROH7, JAG1, PMEPA1, SLC46A3, IL17RA, COX7A2L, SLC38A2, FABP6, WDR75, CAAP1, TNFSF4, PARP14, IPO7, DGLUCY, LOC728743, SPAG5, ATP6AP2, ACADSB, NDUFA3, EBP, DPY19L2P3, KBTBD3, IL32, SGPP2,
LINC00472, CYSLTR2, FOXD4L4, RIMBP3, TMEM184C, ZSCAN20, SCP2, KIF11, ATP5PO, HLA-A, BCL2L13, INSIG2, PLS1, CFAP221, FBXL21P, USP6NL, MPP1, HSPA4L, MTLN, VWDE, WWP1, NQO1, MFSD6, PXDNL, MAP9,
SYT2, VPS36, IRF9, MCOLN3, PYGM, ZBTB33, ATP1B2, SC5D, PLEKHO2, ATP5F1D, CLIC2, EIF2AK2, NDUFA7, GIGYF2, PTPN20, USP18, MRPL19, COL8A1, LRRC66, PARP12, SLC7A7, TLCD3B, NDRG4, BTNL9, GON7,
SP6, MKX, CCDC87, DNAJC27, IDE, STMN3, KAZALD1, PPARGC1A, PLD5, SYT3, ANGPT2, IMPG2, SIX1, HS3ST5, ARHGEF35, IQSEC3, LOC494141, OR2M5, CELA2B, KMT5A, AKAP10, TMEM41B, STPG1, CD8B, KY,
IDH3A, ZNF684, STS, MTFR1L, TRPV1, CEACAM1, APLP2, GLRA3, APOOL, KIF23, OR2A20P, CMPK2, PARVG, CHKA, SLC25A3, F13A1, GSTT1, SNX27, CCDC39, SIPA1, GPAT3, SCRT1, TMPRSS11E, LAMB2, CRYGD,
ZNF295-AS1, RIMKLA, LDLR, SLC38A1, FHDC1, MAFIP, CASP12, KRTAP5-2, PRMT3, RTP4, FAT4, MKRN1, RAD51AP2, PACSIN2, RAB39A, PGM5-AS1, OR6C76, KATNAL2, FBXO28, CHRFAM7A, IFT54, P2RY2, ITPRID1, CNTN4, SEC14L4,
RNASEL, NID2, RELT, SHISA3, PSD2, DACH1, TOMM20L, FUNDC1, PDZD8, OR5T3, MAP4K2, ABAT, PNPLA4, TRAM2-AS1, PLA1A, PDCL, SFRP2, BTN3A1, DACT2, MKLN1, LRRC8A, SLC7A6, GLA, HLA-DPA1, LRP1,
PARD6G, UBLCP1, OR2T6, HDHD2, GALK1, ZNF385A, FLJ23867, BCL3, SMOC2, MYO1B, FCGBP, PLEKHA8P1, PALD1, MTND4P12, MCF2, NOB1, IL36R, IQSEC1, CEND1, BAZ1A, BRI3BP, NDNF, MBNL1, IRX4, TSPAN12,
UQCRB, CHST9, PSMC2, KCMF1, ZNF683, COX6B1, MAP7D3, SIAH3, KCNK5, ZYX, CHCHD10, CHM, SP100, KCNA2, MRPL47, TNFAIP2, DENND1B, SLC25A32, NPVF, LDHB, ERICH2, NDUFC1, MROH5, PRKG2, SLC16A5,
GPR108, TRIM22, VPS11, DQX1, CHD6, RASGEF1B, SIKE1, ESPL1, TTC4, ZNF135, PDP2, GAFA1, MAP7D2, RRP36, MKS1, MUSTN1, MTFP1, KCNK2, TDRD12, ATP1A3, XIST, EPDR1, SLC5A4, BTN3A3, PPARD,
UBE2Q2, MYL2, ADGRL4, ATP2B3, TMEM223, ITGA8, LINC00339, NSMCE2, COXFA4L2, ANKRD42, ALG12, LINC02914, ALKAL1, COX6A1, SLC16A4, DNAJA3, CAB39, ATP1A2, C4orf33, EIF4G3, KLK10, PGGT1B, HYOU1, LOC389834, PDE4A,
INHBB, TBC1D7, MICB, PPIAL4A, TNFRSF10B, ATP5MC3, MTAP, LOC100128174, RHOF, GOLGA8IP, INSIG1, NRG1, VAPB, STEAP2, CLUL1, UCHL5, GPR157, APC, EPCIP-AS1, CEP20, RANBP6, DSE, PRSS27, PLXDC1, CUL5,
GK, NSUN4, MRPL34, IL20RA, KIF25, HLA-J, ZMAT4, FHL5, P2RY1, SLC25A40, PPIL1, MRS2, SMAD9, SOCS4, ABTB3, ATP5F1A, IZUMO2, AEN, PIK3R4, SOAT1, SANBR, ARL1, B2M, SMC2, SDC4,
PVALB, KCNIP1, RND2, SLC38A5, HESX1, RFPL1, ALDH18A1, SSUH2, NKAIN1, TBCC, AUH, CPEB3, TYW3, CAMTA1, GLS2, CTIF, HIBADH, GNPTG, NT5DC1, HCG9, NTNG1, TNFRSF10C, ADAM21, TTBK2, NCOA4,
ZZEF1, PRKAA1, EMB, GNG4, ZBED1, IFITM1, COBLL1, SDHC, FAHD1, GRIP2, TMTC4, CNTNAP1, PLA2G5, ALDH1B1, PPP1R3D, SLC39A12-AS1, RFPL4A, CPLX1, SLC17A6, EIF4EBP2, LGALS13, THG1L, ILRUN, GZMA, FCHSD1,
SCARF1, PCMTD1, TAFA5, GBP4, LOC100288560, SLC7A1, USP8, DEXI, LIAS, HERC2P2, THAP10, MYG1, RERGL, ACTL8, TBC1D8B, TUBG1, PCYOX1L, NAPG, PSMG2, MAP3K8, AR, EPHA6, PTPRE, GMPS, EPB41L3,
TPP2, TIMM50, SLC6A12, C20orf96, C2CD2, RHOQP3, ADGRF2P, GPBP1L1, SLC1A7, PPIC, EBAG9, PAX8-AS1, GSAP, ELOVL6, ARLN, OR13H1, ABCB7, CIAO1, ORMDL3, TMEM44, STK3, INTS9, GUCY1B1, MILR1, PITPNA,
HTR3C, MYC, HLA-DOB, SAMD9L, IFI27, LGALS9C, KRTAP20-1, SESN2, IDH3G, NUDT5, PATE2, DNAJB4, ZNF731P, FAM135A, ARHGEF11, LOC729313, TRPM4, SEL1L, PKM, ZNF75A, C6orf136, KRT222, ZBTB4, FASTKD5, GK3,
CASC2, GUCD1, GLYATL1, ANKH, LOC392196, CNNM2, TMEM63B, MRPL21, PLA2G1B, P2RY14, LOC727803, RAB12, ELAVL4, NDST4, CENPBD1P, SIGIRR, OGDHL, ARHGEF17, ROBO4, MMEL1, FAM3B, HMMR, MPC1, SAFB2, STX1B,
VMA22, FAM193B, NDC1, VCPIP1, ST3GAL6, MCAT, CLCF1, RNF26, NOD2, MGST3, SLC38A6, AFG3L2, JAK1, NOSTRIN, LOC100132062, MMP15, ITGA1, PF4, PTF1A, EFR3B, LOC284412, FSTL1, TUBGCP3, SCRN3, LINC01260,
NOTUM, MPHOSPH10, PGD, LILRA1, LOC342541, MRRF, CCDC126, ALDH5A1, NDUFB5, BRAP, MRPS26, GRIP1, ESRRB, RETNLB, PIF1, OR2T34, SLC8A1, ANO8, WNK4, PTPN21, SNAPC3, CELA2A, CRIPAK, COX4I1, IL10RB,
OR2M1P, SLFN11, DLAT, DSC2, DTD2, LOC131055, ABCC1, TMEM204, NAPA, NDUFS7, LRRC49, DNAJC28, SNCG, PRR5, PMAIP1, CRBN, GRPEL1, RNF157, MVK, WFDC3, CCL25, CS, LILRB1, CYP51A1, FRK,
ALOX12P2, ARK2N, HYCC2, GTF2IRD1, PCYT1B, SLX4IP, PEX5L, ACBD5, LARP4, MTHFD2, ATP5F1E, WDR70, AFAP1-AS1, PRMT2IP, GIMAP5, NCAM2, COPB2, STXBP6, OSBPL5, SNX24, ST6GALNAC1, MRPL9, SLCO4A1, OCIAD1, TBX2,
RHOBTB2, ZMYM4, ACP4, CD59, MICALL2, GGT5, OAS1, NDUFV3, TRIL, ARV1, KNDC1, CNIH4, TAP1, MRAS, CLPX, OR2M3, SDHAF3, CHIA, PAM, PRPH, TUBA1B, ALDOB, TADA2B, MMACHC, GFM1,
AK9, PSG7, NEFH, OR8B3, NDUFA6, FOXL1, ARHGAP44, COQ7, MMAB, COPG1, NCEH1, RHOQ, ST13P18, HLA-E, BBOF1, BCHE, UQCRBP1, USP17L8, NDUFAF2, C11orf96, IL37, UCN, GGACT, HSD17B12, FMC1,
CNOT11, TWNK, ANPEP, OR6K2, CCDC178, AKR1E2, LOC283788, CMPK1, RWDD2B, PLEKHF1, ITGA7, ATP8A2, OGDH, ANKMY2, GGPS1, IRAK3, PPP1R10, LOC100131532, CAVIN3, POM121C, CLCN5, MASTL, DDX4, MIR3667HG, DCAF12L2,
PPP1R14B, HEMK2, RHOV, MCM3, ANKRD9, IGHG4, SLC19A3, CCDC69, EEF1E1, MYOZ3, SP140L, UQCRHL, H4C16, FMO1, NDUFB10, ATP5MF, CD274, CDK2, NACC2, DDX11L5, ZNF257, CDC42BPA, FTSJ3, ADPGK, VPS18,
IGF1R, IRX5, MRPS15, HIC1, TNFRSF12A, BOLA3, DYNLL2, CD83, ADGRA2, LAIR1, OPA1, TBC1D9B, RB1CC1, SLC7A5, NAA25, RRM2B, COX7B, TBC1D19, PAX8, C1RL, MIX23, LIAT1, SOD3, SMARCA2, OR2A12,
SLC25A46, SPSB1, OSBP, MICAL1, GEN1, CFTR, EDNRA, SIX4, APOL6, SLC35C1, EXOC2, SLC10A5, ERAP2, SLC25A20, CCDC89, ANXA5, TPTE2P6, COPZ2, ESYT1, AOC1, FKBP2, ALG3, ARFGEF2, TRNP1, MRPL23,
PRKACA, SRD5A1, RUNDC3B, CEP19, WDFY3-AS2, NHS, GIMAP6, PRSS56, HEBP2, HRC, AGPAT3, MIPEP, CENPK, TLX3, TCHH, DDX11L2, RCAN2, SLC52A3, NGRN, LOC389705, HCG4, PSMA3, NKG7, GDPD1, E2F7,
MIR1915HG, SEPTIN6, TOR4A, ITIH5, HLA-H, IRF7, BUD23, OR2L3, COA5, DCLK3, TMEM11, KRTAP21-2, NHSL2, NDUFA12, GAN, LRP1B, DNAJC8, GALM, DYNC1H1, FADS2, F2RL2, FER, LSS, METTL21A, ACSL5,
EML1, PCDH12, POLR3B, GPRASP3, RPL23AP53, LOC732272, CDS1, TRIM21, FRMPD1, TRIM2, JHY, SLC25A12, SNAP91, MPDU1, TP53INP1, RCL1, FBLIM1, NEAT1, FGF7, CLEC2B, FOXC1, MGST2, HSPE1, GADD45A, HSPA12A,
TDRD3, NUSAP1, MAPDA, NDUFB9, COPA, LY6S-AS1, TRIM5, PFKM, S1PR1, LANCL1, TIGD7, QRFPR, MTOR, DCBLD2, OR5K3, TRIM34, LOC100507530, STX8, DDI2, HCG4B, MITF, TEX15, MSI1, ATIC, NAP1L4,
HLA-G, BMS1P4, SEZ6, SAMD10, EID2, KBTBD2, LPCAT4, RET, MAP1LC3B, LRPPRC, MRPL2, MARCHF2, ASAH2

Low expression (434):
TMEM205 NUP133 PLPP5 C16orf86 ZNF350 FZD8 GRIK2 FGFBP3 TSTD3P POLR3GL GRM6 PPP1R21 NR4A3 DNAJB5 DYRK4 KIAA1614 ZNF439 RSRC2 LOC728739 SNHG8 PIGF CCDC112 POLR2J4 CLPP H2AC8
OTUD4 CDC16 OGG1 ZNF793 ORC6 ZBTB44 SAP30BP SNRPCP2 IFRD1 EIF1AY H2AC25 PTOV1 MED18 RRAS2 UPP2 ZNF418 LOC100289060 SF1 ZNF497 BRD7P3 RNASEK RNF7 OSGEP LPCAT3 ZSCAN18
DIAPH3 ALYREF SMPD2 SPPL3 FADS3 VEZT EMID1 TERF1 UCHL3 MRI1 KIF22 PTTG2 HNRNPCL1 LRRN3 PHF19 CDH22 MARCHF8 CNNM4 ADSL C1orf50 DYRK2 TMEM107 FAM133A H3C6 DLK2
RGS20 GPALPP1 PA2G4 FEZ2 DNAJC17 SUV39H1 MSRA GMFB HACL1 YWHAQ TCP1P3 GPT2 ARL10 VIPR2 ALG1L1P ERI3 PDGFRL ZBTB11-AS1 LRRTM2 TSPYL3 ZNF544 H2AB1 NIFK LRRTM3 NFRKB
ANKRD12 YWHAH-AS1 EIF4A3 BLM TTTY15 GMPPB DACT1 ZBTB7C DEDD2 EIF4A1P4 CELF4 CCAR1 PPIL6 BID TOR2A PTTG3P PRPS1L1 DNAH5 FKBPL GSTM5 GCDH BMI1 GDF10 TMEM263 KRABD5
CEACAM7 MB21D2 KDM5D SHCBP1 RPS4Y1 ARPP19 RPF1 HNRNPLL PCNX1 FOSB FAH NXPH1 KCTD13 JMJD7 NTRK3 RXYLT1 PRUNE1 TYW2 RASL11B SLC16A2 LOC100288788 LRRN2 GOSR2 FOS TP53I3
ACAD8 RTL6 HSBP1 PYCR1 UCP2 GP9 GSTM2P1 HADH PTTG1 RPL29P2 SRRT LOC100131360 LINC01556 SSH2 GPKOW DCAF7 OR5T2 EIF1P3 ETFDH CFAP299 ASL METTL25 DIS3L2 WDR54 POTEM
MORF4 METTL23 TLE3 ENTPD6 MAGEH1 SEL1L3 HNRNPC SLC75A1 POLL CAPN5 QTGAL C11orf58 NETO2 JUN LRPAP1 AGO2 FAM117B IL17D TSPAN33 NEURL2 ADAMTS5 FBXO6 B4GALT3 POTEKP EXPH5
LOC646517 DLG1 SLIT3 CRB1 NOP56P2 SLC25A45 EIF3LP3 DDAH1 IL17RB PHPT1 PRKCG ALDH9A1 PBX4 MIF4GD AGPS DUSP26 PAQR3 JUNB GAD1 PPOX TRIQK PRAG1 GABRB1 TRNAU1AP FAM135B
H4C8 ZNF789 JADE2 CHMP5 SPATA31G1 PDE1A LRRC28 SMIM15 PHF10 SERHL JTB SPCS3 RSPH9 H4C4 WTAP LOC643387 SEC23B SNX15 S100P PRMT5 C9orf50 DCAF15 TMEM198B CSNK1A1L TOB2
AAR2 ZNF454 NSA2 XIAP MED10 PLIN2 ZCCHC18 CXCL5 CXCL2 LOC100133315 EMC8 MAPKAPK5 SNRPC PPP1R15A CENPH TTC13 FLJ30901 GAP43 P2RX4 STMN1 POLR3C EXOSC1 PUF60 FLRT1 GNPTAB
DNAH2 TMEM9 LOC100132147 TTTY14 CBS FBXO16 MED27 C1orf74 PRR19 UBE2D2 FXYD6 TENT4B ZNF682 C5 GPR173 ZDHHC23 FJX1 MRC1 LAMB2P1 EIF1 ZNF774 CHRDL1 ACVR2A CHID1 AGAP11
TLCD3A PRKN TUT4 SORCS3 SUMO2 PSD3 POLR2G ABHD2 RBBP8NL LSM3 CLMP ASH1L-AS1 COQ8A NPR1 PCDH1 DNAJC25-GNG10 PRDX4 HDC TCTA CFAP44 RPS10P7 CLMB DIRAS2 H3C12 GNB2
SSTR5 MIR7-3HG EEF1A1P32 SNX33 H2AC4 DDX3Y SRRD NPEPL1 LRRC42 NR4A2 MAPK12 WDR62 SPATS1 ARVCF LOX CHN2 LPAR3 MRPS23 TPT1P4 H3C8 SETP10 HMGB1P16 LOC100286946 SNX30 C16orf89
ADRA1A POLG2 CEP70 URGCP CGGBP1 SHF ADAMTS1 FCSK OTX1 NCOR1P1 NR4A1 GTF2H4 LOC100128416 WDR6 MED16 NICN1 MGAT4A SAXO4 ILF2 ILKAP STX1A SPRY1 RSL24D1P11 SUMF1 GTF3C6
E2F5 CFL1P1 CEP89 HNRNPAB RGS12 ART3 SFMBT1 MAPK1 C2orf76 USP9Y ZBTB48 BOLA1 APMAP LOC644563 TMPRSS5 SMARCB1 CRCP SACK1D ACADS ZMYND8 MBD4 RPL21P44 KIN RAB3B TMEM50A
GPN2 ZNF205 MXD1 PAK5 CTC1 FAM53C ENTPD7 PDCD2 RASD1 MOB1B LRRC37BP1 DNAH11 APEX1 PTBP2 JPT1 JMJD4 CPT1C CCL1 PITPNM3 GGCX HMGN2P15 LOC646127 KHK ZNF573 TNFRSF11A
YAE1 MAL2 OR1I1 DLL3 AGBL3 VPS29 TMED1 MRGPRG-AS1 NEB

Gene set: principal sensory nucleus of trigeminal nerve, left
